Gene set: Binding And Uptake Of Ligands By Scavenger Receptors R-HSA-2173782
Species: Homo sapiens
Database: Enrichr library Reactome 2022
Set type: genes taking part in a curated pathway
Resource: https://reactome.org/download-data

Genes (41):
- COL1A2 (collagen type I alpha 2 chain)
- APOE (apolipoprotein E)
- HSP90AA1 (heat shock protein 90 alpha family class A member 1)
- COLEC12 (collectin subfamily member 12)
- SCARA5 (scavenger receptor class A member 5)
- HPX (hemopexin)
- SAA2 (serum amyloid A2)
- AMBP (alpha-1-microglobulin/bikunin precursor)
- CD36 (CD36 molecule (CD36 blood group))
- JCHAIN (joining chain of multimeric IgA and IgM)
- SCGB3A2 (secretoglobin family 3A member 2)
- MARCO (macrophage receptor with collagenous structure)
- COL3A1 (collagen type III alpha 1 chain)
- COLEC11 (collectin subfamily member 11)
- IGLL5 (immunoglobulin lambda like polypeptide 5)
- HBA1 (hemoglobin subunit alpha 1)
- SCARB1 (scavenger receptor class B member 1)
- HPR (haptoglobin-related protein)
- CALR (calreticulin)
- COL4A1 (collagen type IV alpha 1 chain)
- CD163 (CD163 molecule)
- FTH1 (ferritin heavy chain 1)
- COL1A1 (collagen type I alpha 1 chain)
- APOB (apolipoprotein B)
- DLC1 (DLC1 Rho GTPase activating protein)
- SPARC (secreted protein acidic and cysteine rich)
- HSPH1 (heat shock protein family H (Hsp110) member 1)
- SCARF1 (scavenger receptor class F member 1)
- STAB1 (stabilin 1)
- APOL1 (apolipoprotein L1)
- MSR1 (macrophage scavenger receptor 1)
- COL4A2 (collagen type IV alpha 2 chain)
- SSC5D (scavenger receptor cysteine rich family member with 5 domains)
- STAB2 (stabilin 2)
- C1D (C1D nuclear receptor corepressor)
- APOA1 (apolipoprotein A1)
- HYOU1 (hypoxia up-regulated 1)
- MASP1 (MBL associated serine protease 1)
- ALB (albumin)
- HSP90B1 (heat shock protein 90 beta family member 1)
- FTL (ferritin light chain)
